Relations of Homo sapiens CGA in curated interaction databases, through Pathway Commons

CGA interacts with ATP6V1G2 (BioGRID) [PMID 33961781]; BCKDHA (BioGRID) [PMID 33961781]; CGB3 (IntAct/DIP/BioGRID/HPRD) [PMID 7922031, 8202136, 10373373, 10563789, 31467278]; CGB5 (IntAct/DIP/BioGRID/HPRD) [PMID 7922031, 8202136, 10373373, 10563789, 31467278]; CGB7 (DIP/HPRD) [PMID 7922031, 10373373, 10563789]; CGB8 (IntAct/DIP/BioGRID/HPRD) [PMID 7922031, 8202136, 10373373, 10563789, 31467278]; EIF2AK3 (BioGRID) [PMID 33961781]; ERLEC1 (BioGRID) [PMID 33961781]; ERO1B (BioGRID) [PMID 33961781]; FN1 (BioGRID) [PMID 33961781]; FPGS (BioGRID) [PMID 33961781]; FSHB (BIND/IntAct/DIP/BioGRID/HPRD) [PMID 10563789, 11222739, 15662415, 22802634]; FSHR (BIND/IntAct/DIP/BioGRID/HPRD) [PMID 12374801, 15662415, 17045735, 22802634]; KLHL26 (BioGRID) [PMID 33961781]; LAMC1 (BioGRID) [PMID 33961781]; LHB (HPRD) [PMID 7679977]; LHCGR (BioGRID/HPRD) [PMID 10342833]; MTM1 (BioGRID) [PMID 33961781]; MTMR12 (BioGRID) [PMID 33961781]; OLFM2 (BioGRID) [PMID 33961781]; PPT2 (BioGRID) [PMID 33961781]; PTN (IntAct/BioGRID/HPRD) [PMID 16169070]; PTPN12 (BIND/IntAct/BioGRID/HPRD) [PMID 15231748]; RBM22 (BioGRID) [PMID 33961781]; RNF114 (BioGRID) [PMID 33961781].
CGA interacts with RNF166 (BioGRID) [PMID 33961781]; SMAD2 (BioGRID) [PMID 33961781]; TRAPPC10 (BioGRID) [PMID 33961781]; TRAPPC2 (BioGRID) [PMID 33961781]; TRAPPC2B (BioGRID) [PMID 33961781]; TRAPPC9 (BioGRID) [PMID 33961781]; TRIO (BioGRID) [PMID 33961781]; TSHB (HPRD) [PMID 3398850, 3839756, 6267989, 9267761].
CGA is in a complex with CGB3 (IntAct) [PMID 7922031, 14681455]; CGB5 (IntAct) [PMID 7922031, 14681455]; CGB8 (IntAct) [PMID 7922031, 14681455]; FSHB (IntAct) [PMID 11222739, 14681455, 15662415]; LHB (IntAct) [PMID 14681455, 25280580].